Disease: congenital nonspherocytic hemolytic anemia 1
Species: Homo sapiens
Database: Alliance of Genome Resources disease annotations
Description: A congenital nonspherocytic hemolytic anemia that has material basis in mutation in the G6PD gene on chromosome Xq28, and is the most common genetic form of chronic and drug-, food-, or infection-induced hemolytic anemia.
Identifier: DOID:0051003
Synonyms: CNSHA1; congenital nonspherocytic hemolytic anemia-1
Parent terms: is a X-linked monogenic disease; is a congenital nonspherocytic hemolytic anemia
Evidence codes: IAGP association of genotype and phenotype

Associated genes (1):
- G6PD (glucose-6-phosphate dehydrogenase): implicated, IAGP
